Organism: Homo sapiens
Source: miEAA, GO Annotations indirect mature

microRNAs (5):
- hsa-miR-124-3p
- hsa-miR-192-5p
- hsa-miR-484
- hsa-miR-181b-5p
- hsa-miR-335-5p

microRNA set: AMPA glutamate receptor activity (GO:0004971)
